Compounds and their targets, Probes & Drugs
Organism: Homo sapiens

B9: STAT3 (biochemical pActivity 5.34; cellular pActivity 4.9)
ML116 Analog: STAT3 (biochemical pActivity 5.6)
inS3-54-A26: STAT3 (biochemical pActivity 5.6)
LY5: STAT3 (biochemical pActivity 5.6)
Salicylic acid derivative 1: STAT3 (biochemical pActivity 5.65); STAT1 (biochemical pActivity 5.24)
ML116 Analog: STAT3 (biochemical pActivity 5.77)
ML116 Analog: STAT3 (biochemical pActivity 6.08)
ML116 Analog: STAT3 (biochemical pActivity 6.16); NR2F2 (cellular pActivity 5.24)
MM-206: STAT3 (biochemical pActivity 6.16; cellular pActivity 6.1)
PD085091: STAT3 (biochemical pActivity 6.54); STAT5B (biochemical pActivity 7.11)
SI-109: STAT3 (biochemical pActivity 7.85)
ML115 Analog: STAT3 (biochemical pActivity 8.34)
SWEROSIDE: STAT3 (cellular pActivity 4.05)
STX-0119: STAT3 (cellular pActivity 4.13)
LEVOMENOL: STAT3 (cellular pActivity 4.14); CHRNA7 (cellular pActivity 5.51)
PD219844: STAT3 (cellular pActivity 4.17)
WAY-321539: STAT3 (cellular pActivity 4.47)
WAY-643387: STAT3 (cellular pActivity 4.61)
PD222507: STAT3 (cellular pActivity 4.64)
LOGANIN: STAT3 (cellular pActivity 4.85)
(+)-ar-Turmerone: STAT3 (cellular pActivity 4.85)
OCHROMYCINONE: STAT3 (cellular pActivity 4.91)
PD242170: STAT3 (cellular pActivity 4.93)
WAY-304400: STAT3 (cellular pActivity 4.98)
WAY-298523: STAT3 (cellular pActivity 4.98); STAT1 (cellular pActivity 4.45)
PD229300: STAT3 (cellular pActivity 5.04)
TIZOXANIDE: STAT3 (cellular pActivity 5.05)
MORRONISIDE: STAT3 (cellular pActivity 5.16)
PD142401: STAT3 (cellular pActivity 5.35)
PD119855: STAT3 (cellular pActivity 5.35); HIF1A (cellular pActivity 5.52)
PD142415: STAT3 (cellular pActivity 5.45)
WAY-303376: STAT3 (cellular pActivity 5.57)
PD142443: STAT3 (cellular pActivity 5.58)
PD142423: STAT3 (cellular pActivity 5.61)
MC0704: STAT3 (cellular pActivity 5.67)
STAT3-IN-14: STAT3 (cellular pActivity 5.7)
PD142407: STAT3 (cellular pActivity 6.12)
PD142435: STAT3 (cellular pActivity 6.12)
CAY10784: STAT3 (cellular pActivity 6.16)
PD142413: STAT3 (cellular pActivity 6.39)
